Organism: Xenopus tropicalis
Source: Alliance of Genome Resources disease annotations
Evidence codes: IEA electronic annotation

Associated genes (11):
- calr (calreticulin): marker via orthology, IEA based on Calr (Rno)
- cbs (cystathionine-beta-synthase): marker via orthology, IEA based on Cbs (Rno)
- cd40lg (CD40 ligand (TNF superfamily, member 5, hyper-IgM syndrome)): implicated via orthology, IEA based on Cd40lg (Rno)
- cfl1 (cofilin 1 (non-muscle)): marker via orthology, IEA based on Cfl1 (Rno)
- fut1 (fucosyltransferase 1 (H blood group)): implicated via orthology, IEA based on FUT2 (Hsa)
- fut2 (fucosyltransferase 2 (H blood group)): implicated via orthology, IEA based on FUT2 (Hsa)
- gpx3 (glutathione peroxidase 3): marker via orthology, IEA based on GPX3 (Hsa)
- LOC100487812 (galactoside 2-alpha-L-fucosyltransferase 2): implicated via orthology, IEA based on FUT2 (Hsa)
- LOC100497569 (galactoside 2-alpha-L-fucosyltransferase 2): implicated via orthology, IEA based on FUT2 (Hsa)
- mtr (5-methyltetrahydrofolate-homocysteine methyltransferase): marker via orthology, IEA based on Mtr (Rno)
- pon2 (paraoxonase 2): marker via orthology, IEA based on PON1 (Hsa)

Further genes annotated to more specific terms (5):
- cblif (cobalamin binding intrinsic factor)
- mmachc (metabolism of cobalamin associated C)
- prdx1 (peroxiredoxin 1)
- tcn2 (transcobalamin 2)
- thap11 (THAP domain containing 11)

Disease: vitamin B12 deficiency
A vitamin metabolic disorder that results from low blood levels of vitamin B12.
Identifier: DOID:0050731
Synonyms: cobalamin deficiency; hypocobalaminemia; vitamin B12 deficiencies
Parent terms: is a vitamin metabolic disorder; is a Vitamin B Deficiency
Child terms with annotated genes: methylmalonic aciduria and homocystinuria type cblC (3); congenital intrinsic factor deficiency (1); transcobalamin II deficiency (1); pernicious anemia (1)
